Organism: Homo sapiens
Source: Harmonizome dataset TISSUES Text-mining Tissue Protein Expression Evidence Scores
Set type: tissue
Association: protein-tissue associations from automated text-mining of biomedical literature
Measurement: association by text-mining

Genes (45):
SERPINC1, PROS1, RPE, F2, OR6B2, IGLL1, INS, KLHL17, SST, NTS, GCG, TCEA1, JAK2, F5, KCNJ13, EVL, GPR83, IL31RA, VIP, PIGA, AFP, F8, PLAT, GOT1, CFL1,
PDSS1, TCN2, GOT2, MEFV, ALB, PPY, ITGA2, GAST, PLG, CALCR, CDSN, NCOA1, SPTA1, ABO, F3, KLKB1, HAND2, ITGB1, CALCA, IRF6

Set: superior mesenteric vein
The superior (upper) mesenteric vein joins the splenic vein to create the portal vein which goes to the liver. (BRENDA Tissue and Enzyme Source Ontology, BTO_0002783)
